Set: GOBP_RESPONSE_TO_MECHANICAL_STIMULUS
Species: Homo sapiens
Database: MSigDB 2026.2.Hs, GO biological process
Description: response to mechanical stimulus
Exact source: GO:0009612

Members (203):
CNN2 PDE2A HTT NRXN2 ATOH7 MPO PKD2L2 KRT5 CHRNA9 ENDOG RYR2 MMP2 RETN CASP8AP2 PTGER4 REST GATA4 TNFRSF11A IHH PKD1L2 KCNJ2 TLR4 ATP1A2 ANO3 TCAP
CASP8 TMEM120A BCL10 CLCN6 MMP14 PKDREJ SLC7A5 DAG1 LRP11 SP7 BNIP3 IL13 IRF1 CCNB1 CARS1 KCNQ1 GAB1 FOS ANGPT2 TLR7 PIEZO2 HABP4 PIEZO1 PPL DCANP1
GAP43 GSN MEIS2 BDKRB1 BMP6 TXNIP FAS MAP1B PSAT1 TEK GCLC CALB1 ADGRV1 TMC1 RCAN1 PKD1L3 ATAT1 MAP3K1 PKD1L1 IGFBP2 TMC2 MBD2 CASP5 XPC ANKRD1
MDK TNFRSF8 THBS1 CXCL12 NFKB1 MAG TRPA1 TGFB1 MAP2K4 IL1B PECAM1 BAD LTBR F11R CXCL10 TNFSF14 MAPK8 GPI PKD2L1 PRKCA HPN MYD88 SLC6A9 SCN11A POSTN
SOST COL1A1 PDZD7 CRADD PKD1 PTN USP53 NRXN1 CAV3 DDR2 TLR3 DMD PTCH1 CTNNB1 CHI3L1 HSP90AA1 KCNK2 BAK1 NPPA PKD2 PTPRQ SCN10A TTN HTR2A FGF2
KCNA5 SMPD2 SCEL PHGDH ITGB3 ATP8A2 TNFRSF1A SOX9 ITGAM PTK2 AQP1 KCNK4 SLC2A1 LHFPL5 UCN SLC8A1 DRD2 SCN1A TNFRSF10B JUP P2RY1 CD40 FADD SLC26A5 CYBA
PIK3CA MAP3K14 GOT1 JUND SUN1 CASP2 PSPH SLC9A1 BTG2 MAPK3 CHRNA10 ITGA2 MKKS ANKRD23 CASP1 GADD45A NEUROG1 PTPN11 ERCC8 TLR8 EDN1 BGLAP STRA6 COL11A1 CNTNAP2
CAPN2 PLEC FOSB TUBA1A TMEM87A KIT TRPV4 SCN9A TMEM150C KCNA1 MAP3K2 SHANK3 ATR NTRK1 BACE1 CDH2 CSRP3 KCNC1 GDF5 WHRN TACR1 TLR5 FBN1 CHEK1 TNFRSF10A
SLC38A2 TIFAB TNF
